KNG1 (Homo sapiens): relations recorded in curated interaction databases

KNG1 interacts with ACE2 (IntAct) [PMID 33774672]; AGPAT1 (BioGRID) [PMID 33961781]; AGT (HPRD) [PMID 11677365]; ANAPC1 (IntAct/BioGRID) [PMID 26186194, 28514442, 33961781]; ANAPC5 (IntAct/BioGRID) [PMID 26186194, 28514442, 33961781]; APP (HPRD) [PMID 12090937]; C1QBP (IntAct) [PMID 8710908]; CAPN1 (IntAct/BioGRID/HPRD) [PMID 3038169, 26186194, 28514442, 33961781]; CAPN2 (HPRD) [PMID 3038169]; CAPNS1 (BioGRID) [PMID 26186194]; CCR1 (BioGRID) [PMID 33961781]; CD93 (BioGRID/HPRD) [PMID 8710908, 12213329]; COPS6 (IntAct/BioGRID) [PMID 21145461]; CPN1 (HPRD) [PMID 14687935]; CRYAA (BioGRID) [PMID 24453475]; CTSG (HPRD) [PMID 11920276]; CTSH (BioGRID) [PMID 33961781]; CTSK (HPRD) [PMID 9276160]; CTSL (BioGRID/HPRD) [PMID 11517935, 33961781]; CTSO (IntAct/BioGRID) [PMID 26186194, 28514442, 33961781]; CTSS (HPRD) [PMID 8706894]; CTSV (IntAct/BioGRID) [PMID 26186194, 28514442, 33961781]; CUL5 (IntAct/BioGRID) [PMID 11384984, 19037258]; ECE1 (BioGRID) [PMID 18039931]; ELANE (BioGRID/HPRD) [PMID 12887060].
KNG1 interacts with F11 (BioGRID/HPRD) [PMID 291905, 1652157]; F12 (IntAct) [PMID 8710908]; F2 (BIND/HPRD) [PMID 1652157, 12598231]; FAM20C (IntAct) [PMID 22582013]; FTL (BioGRID/HPRD) [PMID 12071855]; GDPD1 (IntAct/BioGRID) [PMID 26186194, 28514442, 33961781]; GP1BA (HPRD) [PMID 9269768]; HABP2 (HPRD) [PMID 12452440]; HLA-DPB1 (BioGRID) [PMID 26186194]; HNF1A (BIND) [PMID 14988562]; HNF4A (BIND) [PMID 14988562]; ITGB2 (BioGRID/HPRD) [PMID 10845911]; KLK1 (BioGRID/HPRD) [PMID 3643793, 9276160]; KLK10 (BioGRID) [PMID 33961781]; KLKB1 (BioGRID/HPRD) [PMID 291905, 7686159, 7944388, 10464316]; KRT1 (BioGRID/HPRD) [PMID 10066772]; MAPT (IntAct) [PMID 35063084]; MEP1A (BioGRID/HPRD) [PMID 11278902]; MLF1 (BioGRID) [PMID 33961781]; MRC2 (IntAct/BioGRID) [PMID 28514442]; P3H3 (IntAct/BioGRID) [PMID 26186194, 28514442, 33961781]; P3H4 (BioGRID) [PMID 26186194]; PHF11 (BioGRID) [PMID 33961781]; PLAUR (BioGRID/HPRD) [PMID 14764580]; PLG (BioGRID/HPRD) [PMID 9428707].
KNG1 interacts with PPP2CA (BioGRID) [PMID 26186194]; PPP2R2C (IntAct/BioGRID) [PMID 28514442]; PREP (HPRD) [PMID 12173]; RBX1 (IntAct) [PMID 19037258]; REXO1 (BioGRID) [PMID 12943681]; RHBDD1 (BioGRID) [PMID 33961781]; RXFP4 (HPRD) [PMID 14530218]; SNX27 (IntAct/BioGRID) [PMID 28514442, 33961781]; STX17 (BioGRID) [PMID 33961781]; TCTN1 (IntAct/BioGRID) [PMID 26186194, 28514442, 33961781]; THBS1 (HPRD) [PMID 9459346]; TUBB8 (BioGRID) [PMID 26186194, 33961781]; UBE2U (BioGRID) [PMID 33961781]; VHL (IntAct/BioGRID) [PMID 26186194, 28514442, 33961781]; VTN (BioGRID/HPRD) [PMID 10887113]; ZNF562 (IntAct/BioGRID) [PMID 26186194, 28514442, 33961781].